Organism: Homo sapiens
Source: Enrichr library WikiPathways 2024 Human
Set type: genes taking part in a curated pathway
Resource: https://www.wikipathways.org/

Genes (9):
EPHA4, RIPPLY2, NOTCH1, DLL1, MESP2, HES7, DLL3, LFNG, TBX6

Set: Somitogenesis In The Context Of Spondylocostal Dysostosis WP4785
